Organism: Homo sapiens
Source: Harmonizome dataset GO Biological Process Annotations 2015
Set type: biological process

Genes (36):
- SMYD3 (SET and MYND domain containing 3)
- FBXO32 (F-box protein 32)
- TFAP4 (transcription factor AP-4)
- SRC (SRC proto-oncogene, non-receptor tyrosine kinase)
- MSTN (myostatin)
- TNFSF4 (TNF superfamily member 4)
- CCL2 (C-C motif chemokine ligand 2)
- CASP9 (caspase 9)
- NDOR1 (NADPH dependent diflavin oxidoreductase 1)
- IL6 (interleukin 6)
- AACS (acetoacetyl-CoA synthetase)
- ACOD1 (aconitate decarboxylase 1)
- AGTR2 (angiotensin II receptor type 2)
- ARG1 (arginase 1)
- GNG2 (G protein subunit gamma 2)
- GAS6 (growth arrest specific 6)
- UGT3A2 (UDP glycosyltransferase family 3 member A2)
- KLF9 (KLF transcription factor 9)
- PAX6 (paired box 6)
- ELK1 (ETS transcription factor ELK1)
- ADCY6 (adenylate cyclase 6)
- CRH (corticotropin releasing hormone)
- TGFB1 (transforming growth factor beta 1)
- PLAT (plasminogen activator, tissue type)
- ASS1 (argininosuccinate synthase 1)
- GNB1 (G protein subunit beta 1)
- AQP1 (aquaporin 1 (Colton blood group))
- PPARG (peroxisome proliferator activated receptor gamma)
- EGFR (epidermal growth factor receptor)
- TRIM63 (tripartite motif containing 63)
- DCPS (decapping enzyme, scavenger)
- PTGER2 (prostaglandin E receptor 2)
- FECH (ferrochelatase)
- SERPINF1 (serpin family F member 1)
- SFRP1 (secreted frizzled related protein 1)
- STAR (steroidogenic acute regulatory protein)

Gene set: cellular response to ketone
Any process that results in a change in state or activity of a cell (in terms of movement, secretion, enzyme production, gene expression, etc.) as a result of a ketone stimulus. (Gene Ontology, GO_1901655)
Link: http://amigo.geneontology.org/amigo/term/GO:1901655
